Organism: Sus scrofa
Source: Gene Ontology annotations
Aspect: biological process
Evidence codes: IEA electronic annotation

Genes annotated directly (1):
- SLC39A8 (solute carrier family 39 member 8): involved in, IEA

GO term: plasma membrane selenite transport
The directed movement of inorganic selenite (HSeO3-1 at physiological pH) across a plasma membrane.
Identifier: GO:0097080
Synonyms: plasma membrane hydrogenselenite transport
Parent terms: is a transmembrane transport
